Set: decreased lung weight
Species: Mus musculus (genes given as human orthologs)
Database: Harmonizome dataset MPO Gene-Phenotype Associations
Description: reduced average weight of the lung (Mammalian Phenotype Ontology, MP_0005631)
Link: http://www.informatics.jax.org/searches/Phat.cgi?id=MP:0005631
Set type: phenotype
Association: gene-phenotype associations from phenotyping studies of knockout mice
Measurement: association by various assays depending on phenotype

Genes (20):
- ADRA2B (adrenoceptor alpha 2B)
- ATR (ATR checkpoint kinase)
- BMAL1 (basic helix-loop-helix ARNT like 1)
- CCN2 (cellular communication network factor 2)
- DEDD (death effector domain containing)
- DHCR7 (7-dehydrocholesterol reductase)
- DLG1 (discs large MAGUK scaffold protein 1)
- ESR1 (estrogen receptor 1)
- FEN1 (flap structure-specific endonuclease 1)
- FGF9 (fibroblast growth factor 9)
- GLI2 (GLI family zinc finger 2)
- GLI3 (GLI family zinc finger 3)
- KCNQ1OT1 (KCNQ1 opposite strand/antisense transcript 1)
- LOX (lysyl oxidase)
- MAPK6 (mitogen-activated protein kinase 6)
- NKX2-1 (NK2 homeobox 1)
- POR (cytochrome p450 oxidoreductase)
- SNX5 (sorting nexin 5)
- STK40 (serine/threonine kinase 40)
- TLR2 (toll like receptor 2)
